Term: chromosome 1p36 deletion syndrome
Species: Homo sapiens
Database: DISEASES (Jensen lab), knowledge channel; confidence from 1 to 5
Description: A chromosomal deletion syndrome that has material basis in by deletion of the chromosome 1p36 region and is characterized by severe intellectual disability, a small head, deep-set eyes with straight eyebrows, midface hypoplasia, a broad, flat nose, a pointed chin and low-set ears.
Identifier: DOID:0060410
Synonyms: 1p36.33 deletion; 1p36 deletion syndrome; chromosome 1, 1p36 deletion syndrome; chromosome 1p36 deletion syndrome, distal; deletion 1p36; monosomy 1p36
Parent terms: is a chromosomal deletion syndrome

Genes annotated directly: confidence 5, MedlinePlus (9):
- GABRD (gamma-aminobutyric acid type A receptor subunit delta)
- PRDM16 (PR/SET domain 16)
- SKI (SKI proto-oncogene)
- KCNAB2 (potassium voltage-gated channel subfamily A regulatory beta subunit 2)
- GNB1 (G protein subunit beta 1)
- MTOR (mechanistic target of rapamycin kinase)
- RERE (arginine-glutamic acid dipeptide repeats)
- CDC42 (cell division cycle 42)
- ECE1 (endothelin converting enzyme 1)
